Organism: Danio rerio
Source: ZFIN single-gene phenotypes, by affected structure or process
Aspect: biological process

Genes whose perturbation gives this phenotype (1):
- tars1 (threonyl-tRNA synthetase 1): (increased occurrence) tars1<rj36/rj36> ZDB-PUB-211027-3

Phenotype: GCN2-mediated signaling
A series of reactions in which a signal is passed on to downstream proteins within the cell via GCN2 (also known as EIF2AK4), an intracellular protein kinase that is activated by stress signals, such as amino acid starvation.
Identifier: GO:0140469
Synonyms: EIF2AK4-mediated signaling
Parent terms: is a integrated stress response signaling
